Mta2 (metastasis-associated gene family, member 2)
Mus musculus, ChIP-Atlas target genes

Method: ChIP-seq peaks within 1 kb of the transcription start site, averaged over public experiments; at most 1,000 genes are listed

Genes ranked by mean peak score (1000):
Sspn, Asmt, Pgk1, Btbd9, Slc39a13, Opn3, Atxn2l, Cnnm3, Zfat, Hjurp, A730008H23Rik, Arih1, Dazap1, Clcn4, Esco1, Cdk13, Ube3c, Mindy2, Ttc32, Atg16l1, Zdhhc5, Map4, Fyco1, Trim33, Ctcf,
Ing3, Spry1, Fam193a, Vapb, Psma1, Nip7, Cog8, Spopl, Bsg, Ube2n, Sema3f, Usp8, Ift140, Cramp1, Tada2a, Rab10, Cops7a, Dnajc13, Dhx8, Srrm2, Opa3, Golga5, Coq9, Ciapin1, Urm1,
Thg1l, Rpl9, Lias, Sfi1, P2ry1, Kmt2a, Oasl1, Rer1, Morn1, Ppib, Asb1, Rpl3, Rdm1, Tssc4, Adnp, Gnb1, Tomm40l, Foxk2, Dhx15, Hspe1, Hspd1, Gabpb2, Api5, 1700066M21Rik, Utp23,
Tsga10, Anks3, Dnaaf8, Ran, Clptm1l, Apoa2, Brd4, Cox19, Mmaa, Ppp1r12b, Mettl6, Eaf1, Vta1, Rps29, Tnfaip1, Lmbrd1, Ift20, Zpr1, Dot1l, Ypel1, Dynlt1b, Mbtps1, Timm13, Rpf2, Tufm,
R3hdm2, Rnf187, Mob4, Bacc1, Mtres1, Tm7sf3, Tmem160, Sec24b, Mtf2, N4bp2l2, Mis18bp1, Tmem167b, Ubr1, Prpf4b, Appbp2, Snrpe, Gna11, Pcbp2, Xpc, Lsm3, Gmeb2, Myl6b, Srsf1, Zfp13, Fnbp1,
Zfp512, Ube2s, Ubac2, Cltc, Ndufv2, Ephb6, Nudt9, Irf1, Rab33b, Art2b, Slc35a1, Prrc2c, Cln5, Snx11, Lcmt2, Mapda, Seh1l, Usp32, Mtmr10, Yeats2, Pomp, Usp4, Phf7, Bap1, Cebpzos,
Msi2, Ccnl1, Leng8, Ippk, Mybl1, Exosc4, Msh6, Tppp, Cdc34, Samd9l, Cyren, Cdkn2aip, Frg2f1, Foxj3, Afg3l2, Fasn, Sh3bp5, Cap1, Itpa, Sumo2, Eif4b, Kmt5a, Polm, Calm3, Ipo8,
Ubxn4, Ccdc88a, Pa2g4, Atad2, Sec23ip, Smc6, Gen1, Smim14, Ccdc107, Rab11fip3, Rbks, Babam2, Mllt10, Sec31a, Wtap, Med26, Prkab1, Psma6, Wdr33, Lrp11, Trp53rka, Ifnar1, Usf3, Ing4, Abhd16a,
Ubtd1, Kat7, C2cd2, Crebbp, Fam227b, Dtwd1, Usp36, Htra2, Kti12, Slc66a2, Gtf2e2, Txndc9, Eif5b, Ap2a2, Abtb1, Hspa4, Slain2, Colgalt1, Nbeal1, Ddx20, Tmem161b, Gpatch2l, Psmd3, Pabpc1, E2f5,
Mms19, Usf1, Rhbdd1, Birc6, Itpk1, Fgfbp3, Stmn1, Uchl5, Ro60, Eif3c, Smurf1, Fam53a, Urb2, Taf5l, Kdelr2, Ppp3r1, Ergic2, Clcn3, Asxl2, Ube2q1, Tomm40, Bend3, Sirt6, Ankrd24, Hmgxb3,
Zfp317, Slx1b, Bola2, Parp2, Erdr1x, Rmnd1, Dcph1, Tmem222, Pdp1, Acbd5, Trappc9, Chmp5, Bag1, Appl2, Dlc1, Nanos1, Rbm6, Ubb, Ddx59, Ythdc1, Usp37, Cnot9, Med17, Calu, Vcf1,
Mtnap1, Actr3, Egr2, Wdr89, Tmem120b, Phf23, Alyref2, Letmd1, B3glct, Nubp1, Ahcyl1, Pts, Amz2, Tut7, Zfp142, Bcs1l, Zcwpw1, Mepce, Zfp628, Zfp523, Tmem131l, Daglb, Fubp3, Sft2d1, Arpc2,
Rnf19a, Ezh2, Ctnna3, Synj1, Zfp568, BC004004, Cdk5, Klhl21, Cox5a, Poldip3, Ublcp1, Rsad1, Mmachc, Ccdc163, Zxdc, Vamp4, Pdlim5, Nucb1, Mbd3, Exoc5, Ap5m1, Ogfrl1, Cyb5r4, Ift46, Lrp6,
Dync1h1, Mief1, Rexo5, Eri2, Keap1, Thrap3, Mlycd, Rtraf, Rock2, Eapp, G2e3, Tmem245, Tcea1, Angel2, Xrcc6, Mapk8, Desi1, Ark2n, Pramel12, Smim8, Prmt7, Fem1a, Gcc2, Brpf1, Utp3,
Mpp7, Stag1, Zfp800, Ccni, 2010109A12Rik, Ets2, Gm5617, Atp5f1e, Vrk1, Scrib, Stk25, Thoc5, Vdac1, Rab6a, Klhl42, Ints9, Hmbox1, Cks2, Xxylt1, Exd2, Cnnm1, Abcc10, Scaf8, Cnih1, Zfp622,
Rpl37, Impdh2, Tbxa2r, Xtbd1, Bltp2, Sugct, Mplkip, Top3b, Ccny, Mcrs1, Rwdd1, Cd160, Spast, Ost4, Atp13a1, 9430038I01Rik, Wbp4, Sdhb, Elf1, Nup210, Brd7, Mterf1b, M6pr, Hemgn, Gng10,
Stox1, Mterf1a, Hk1, Dynlt1f, Dynlt1c, Pigm, Nrbf2, Casc3, Ap1b1, Cdk5r1, Ssbp1, Zfp41, Sema4d, Mapk14, Trp53rkb, Notch2, Tfcp2, Fhip1b, Vps26c, Toe1, Mutyh, Med7, Eya1, Arid3a, Cdk8,
Fzd7, Pygo2, A430005L14Rik, Mcur1, Cdc42, Asf1b, Ric8b, Ppil4, A130010J15Rik, Zscan20, Ppp1ccb, Ppp1cc, Adss, Slc7a1, Ddx55, Tmem170, Rapgef6, Dhx16, B3galnt2, E130308A19Rik, Rab4b, Sdhaf4, Dusp10, 1700056E22Rik, Tmcc2,
Chd8, Arnt, Slc66a3, Cyrib, Itpkb, Htt, Caprin2, Atp1b3, Ankrd39, Tmem229b, Commd1, Setx, Qrich1, Gpam, Fzr1, Pou2f1, Prpf40b, Nsmce1, Zbtb9, Atg5, Pip4k2a, Ccar1, Uvssa, Ciao2b, Zzz3,
Atp5mf, Tfam, Herpud2, Entpd7, Bcl7c, Atp2a2, Rnf7, Adh5, Tmem198b, Dnajc14, Sgpl1, Kdm5a, Atf4, Thap4, Atg4b, Mettl23, Azin1, Tarbp1, Ccna2, Runx3, Cdc5l, Cox14, Nefh, Cbl, Tmem123,
Elk4, Tbc1d23, Fbl, Akap13, Cycs, Cct8, Surf6, Pdxp, Sco1, Adprm, Siral2, Nudt1, Tgfbrap1, Ngrn, Dhodh, Cluh, Tmem65, Rnaseh2b, Nsun6, Mex3b, Trmt112, Prdx5, Rnf170, Hook3, Dmxl2,
Oma1, Polg, Limk1, Ccdc97, Zfp668, Lrrc51, Tmem184c, Ppfia1, Nadk2, Tha1, Asap1, Cnot4, Spice1, Rabgef1, Dynlt2a2, Dynlt2a3, Urgcp, Ube2f, Tmem129, Tacc3, Lysmd3, Zfp646, Rnf111, Hdlbp, Creld2,
Alg12, Zfp787, Pgls, Haus6, Slc25a1, Camsap2, Brd3, Gorasp2, Cutc, Cox15, Zfp574, Supt4a, Mrps28, Gclm, Rgs9bp, Ntmt1, Rfwd3, Pigo, Tpt1, Rasa1, Faf2, Tspan14, Birc2, Tfb2m, Cnst,
Ccar2, Zbtb46, Rab12, Raly, Hibch, Grcc10, Pura, Ppp4c, Vapa, Phip, Ubox5, Fastkd5, Sun2, Lbr, Tcf12, Sfr1, Sdhaf2, Cpsf7, Mef2a, Dars2, Lsm5, Efr3a, Tex14, D3Ertd751e, Zfp90,
Zfp26, Efna2, Baz1b, Mad2l2, Tigar, Prkag2, Dgat1, Zbtb2, Pabpc4, Natd1, Gtf3c6, Dhrs13, Birc5, Sh3rf1, Ptges2, Zfp341, Luc7l2, Zfp623, Nifk, Scaf1, Atox1, Nup54, Fbxo30, Zfand5, Med18,
Dnmt3b, Ss18l1, Psma7, Zfp715, Tcp1, Rpl21, Mrpl18, Cox18, Shmt1, Pdcd7, Ndufab1, Itpkc, Hmgn1, Zbed4, Wdr41, Senp1, Pfkm, Abcd4, Ero1a, Prpf18, Ppp1r11, Strn, Tgfa, Neurl4, 2810408A11Rik,
Sec24d, Btbd6, Dph6, Lonp2, Hint3, Nub1, Ciz1, Rnaset2b, Tsn, Lcor, Ppil3, Pdk1, Nif3l1, Nceh1, Ttll13, Mtrex, Dhx29, Adprh, Map4k5, Atl1, Zbtb18, St3gal3, Hif1an, Pan2, Rps19bp1,
Kifc1, Wdr3, Otud4, Ppan, Taok2, Eif2s1, Atp6v1d, Odad1, Cacybp, Atp6v1c1, Kdm3a, Septin2, Deptor, Tigd2, Rsl24d1, Usp19, Ppp1r3e, Smarcd1, Ptpn23, Camta2, Sbk1, Dpf3, Aurkaip1, Dusp1, Kdm2b,
Timcc, Papola, Zc3h10, Lat, Tnpo3, Tex30, Rsf1, Aamdc, Sde2, Zfyve1, Mrpl30, Mitd1, Eif3d, B4galt1, Mapk9, Rab8a, Vps29, Rad9b, Pak4, Abcd3, Snx3, Men1, Spire2, Zfp36l1, Mgat1,
Hyou1, Golga7, Tram1, Lrrc59, Zc3h18, Dpp8, Dgcr6, Naa35, Hnrnpf, Orc5, Got2, Mex3a, Ctdp1, Chst10, Acadl, Dlat, Zc3hav1l, Kmt5b, Ahctf1, Tmtc4, Mybl2, Fndc11, Cox8a, Hmgcs1, Rbl1,
Cep70, Vdac3, Tbpl1, Mtif2, F2rl2, Ptgr2, Rnf149, Tcte3, Ino80c, Bloc1s3, Cog3, Trmt2a, Ranbp1, Ptpn2, Tdg, Fbxl19, Inpp5k, Riok3, Ccdc174, Snx27, Tpm1, Psmc4, Trim24, Ccdc126, Rab5a,
Fam185a, Ccdc146, Akap10, Ulk2, Copz1, Usp12, Nr1h2, Fbxo10, Zfp62, Avpi1, Gm13285, Zfp451, Zfp395, U2af1, Cstf2, Atg16l2, Dusp23, Rwdd3, Dnajc11, Eif3h, Bbs10, Arf4, Eef1g, Atg2a, Yipf5,
Cherp, Poln, Haus3, Psmd8, P4hb, Dnaja2, Tmem175, Gak, Akap1, Tent4a, Tesk1, Chchd1, Rbm48, Pex1, Cd276, Ddhd2, Stk38l, Rraga, Mettl21a, Zfp719, Hinfp, Sft2d3, Rsbn1, Pdia3, Catsper2,
Dcp1a, Mcm7, Ap4m1, Sp4, Slx9, Ist1, Gpank1, Csnk2b, Thoc1, Hacl2, Ccdc77, Mcl1, Cox7a2, Prdm4, Piezo1, Cep152, Ndel1, Calm1, Arhgap26, Tet2, Dgkz, Bard1, Atp5mc2, Shprh, Ppil2,
Tnrc6c, Atp6v1e1, Fkbp1a, Erich1, Zfp28, Arl5b, Itpr3, Rps19, Serinc5, Chkb, Kbtbd2, Ap2s1, Ube2d1, Mtpn, Gpd1l, Dync1li2, Tsc1, AW549877, Ifngr1, Endod1, Usp28, Slc15a4, Enpp4, Rnaset2a, Shoc2,
Eftud2, Dnaaf19, Bbip1, Zfp740, Batf, Mrpl45, Gm13290, Gm13289, Gadd45a, Zw10, Med14, U2surp, Hexim2, Smu1, Pdf, Ppp2ca, Ccnt2, Acvr2b, Pdss2, Snrnp35, Gmfb, Cebpb, Zfp408, Grap, Pemt,
Lrrfip1, Daxx, Noc2l, Aggf1, Sirt2, Nrep, Nfkbib, Rad18, Nfkbil1, Atp6v1g2, Ints3, Ermp1, Entpd4b, Entpd4, Dedd, Tmtc3, Rnf185, Phf14, Cep290, Mettl17, Wdr45b, Tmed2, Srebf2, Pbld2, Mesd,
Hnrnph3, Mapre1, Dvl3, Rpl32, Ube2q2l, Gtf2a2, Cep120, 2810021J22Rik, Wwp1, Eif4h, Txnrd2, Comt, Chordc1, Zeb1, Cdk20, Shq1, Lsm12, Zfp658, Tacc1, Npat, Atm, BC048403, Ermardl1, Coxfa4, Arhgap39,
Rps14, Ankrd27, Capn10, Ube2g1, Siva1, Pcmtd1, Fdx1, Gm45927, Clk2, Zbtb41, Tpmt, Tes, Kdm1b, Dgke, Rpl22l1, Nek11, Cstf3, Cfap97, Aste1, Nt5c3, Itgb1bp1, Cpsf3, Arhgef1, Adrm1, Hes6,
Csgalnact2, Mrps16, Epb41l5, Znrf1, Tpgs2, AW554918, Tsc22d2, Ppp1r8, Pelp1, Spink10, Fbxo38, Rnf139, Frg1, Tsen15, Hacd1, Isca1, Ctnnb1, Slc33a2, Gatad1, Mthfd1l, Tsc22d4, Slk, Fra10ac1, Trmt10a, Ltn1
